MRPL54 (Homo sapiens): relations recorded in curated interaction databases

MRPL54 interacts with AURKAIP1 (IntAct) [PMID 32737313]; C1QBP (BioGRID) [PMID 32877691]; CENPA (IntAct/BioGRID) [PMID 26496610]; CHCHD1 (IntAct) [PMID 32737313]; CLEC4E (BioGRID) [PMID 34709727]; CLPP (BioGRID) [PMID 31056398]; DAP3 (IntAct) [PMID 32737313]; DYNC1LI2 (BioGRID) [PMID 35831314]; EFTUD2 (BioGRID) [PMID 28515276]; FAM50B (BioGRID) [PMID 22939629]; FOXA1 (BioGRID) [PMID 30572598]; GADD45GIP1 (IntAct/BioGRID) [PMID 28892042, 32737313, 33961781]; GFM1 (IntAct) [PMID 32737313]; HEXIM1 (BioGRID) [PMID 29845934]; LARP7 (BioGRID) [PMID 29845934]; LIN28A (IntAct) [PMID 34816099]; LMNA (BioGRID) [PMID 35831314]; MALSU1 (IntAct) [PMID 28892042]; MAP4K2 (BioGRID) [PMID 32640226]; MEPCE (BioGRID) [PMID 29845934]; MIEF1 (IntAct) [PMID 28892042]; MKI67 (IntAct/BioGRID) [PMID 26949251]; MRPL10 (IntAct) [PMID 28892042, 32737313]; MRPL11 (IntAct/BioGRID) [PMID 28892042, 32296183, 32737313, 32877691, 35831314]; MRPL12 (IntAct/BioGRID) [PMID 32737313, 33961781].
MRPL54 interacts with MRPL13 (IntAct/BioGRID) [PMID 28892042, 32737313, 33961781]; MRPL14 (IntAct/BioGRID) [PMID 28892042, 32737313, 35831314]; MRPL15 (IntAct) [PMID 28892042, 32737313]; MRPL16 (IntAct/BioGRID) [PMID 28892042, 32737313, 35831314]; MRPL17 (IntAct) [PMID 28892042, 32737313]; MRPL18 (IntAct/BioGRID) [PMID 28892042, 33961781]; MRPL19 (IntAct) [PMID 28892042, 32737313]; MRPL2 (IntAct/BioGRID) [PMID 28892042, 32737313, 33961781]; MRPL20 (IntAct) [PMID 28892042, 32737313]; MRPL21 (IntAct) [PMID 28892042, 32737313]; MRPL22 (IntAct) [PMID 28892042]; MRPL23 (IntAct) [PMID 28892042, 32737313]; MRPL24 (IntAct) [PMID 28892042, 32737313]; MRPL27 (IntAct/BioGRID) [PMID 28892042, 32737313, 33961781]; MRPL28 (IntAct) [PMID 28892042, 32737313]; MRPL3 (IntAct) [PMID 28892042, 32737313]; MRPL30 (IntAct/BioGRID) [PMID 28892042, 32737313, 33961781]; MRPL32 (IntAct) [PMID 28892042, 32737313]; MRPL33 (IntAct) [PMID 28892042, 32737313]; MRPL34 (IntAct) [PMID 28892042, 32737313]; MRPL35 (IntAct) [PMID 28892042, 32737313]; MRPL36 (IntAct) [PMID 28892042, 32737313]; MRPL37 (IntAct) [PMID 28892042, 32737313]; MRPL38 (IntAct) [PMID 28892042, 32737313]; MRPL39 (IntAct/BioGRID) [PMID 28892042, 32737313, 35831314].
MRPL54 interacts with MRPL4 (IntAct) [PMID 28892042, 32737313]; MRPL40 (IntAct/BioGRID) [PMID 28892042, 32737313, 35831314]; MRPL41 (IntAct) [PMID 28892042, 32737313]; MRPL42 (IntAct/BioGRID) [PMID 28892042, 32737313, 33961781]; MRPL43 (IntAct) [PMID 28892042, 32737313]; MRPL44 (IntAct) [PMID 28892042, 32737313]; MRPL45 (IntAct) [PMID 28892042, 32737313]; MRPL46 (IntAct/BioGRID) [PMID 28892042, 32737313, 35831314]; MRPL47 (IntAct) [PMID 28892042, 32737313]; MRPL48 (IntAct/BioGRID) [PMID 28892042, 32737313, 35831314]; MRPL49 (IntAct) [PMID 28892042, 32737313]; MRPL50 (IntAct/BioGRID) [PMID 26496610, 28892042, 32737313]; MRPL51 (IntAct) [PMID 28892042, 32737313]; MRPL52 (IntAct) [PMID 28892042]; MRPL53 (IntAct/BioGRID) [PMID 28892042, 32737313, 33961781]; MRPL55 (IntAct) [PMID 28892042, 32737313]; MRPL57 (IntAct) [PMID 28892042, 32737313]; MRPL58 (IntAct/BioGRID) [PMID 20186120, 28892042, 32737313]; MRPL9 (IntAct/BioGRID) [PMID 26496610, 28892042, 32737313]; MRPS10 (IntAct) [PMID 32737313]; MRPS11 (IntAct) [PMID 32737313]; MRPS12 (IntAct) [PMID 32737313]; MRPS14 (IntAct) [PMID 32737313]; MRPS15 (IntAct) [PMID 32737313]; MRPS16 (IntAct) [PMID 32737313].
MRPL54 interacts with MRPS17 (IntAct) [PMID 32737313]; MRPS18A (IntAct) [PMID 28892042, 32737313]; MRPS18B (IntAct) [PMID 32737313]; MRPS18C (IntAct) [PMID 32737313]; MRPS2 (IntAct) [PMID 32737313]; MRPS21 (IntAct) [PMID 32737313]; MRPS22 (IntAct) [PMID 32737313]; MRPS23 (IntAct) [PMID 32737313]; MRPS24 (IntAct) [PMID 32737313]; MRPS25 (IntAct) [PMID 32737313]; MRPS26 (IntAct) [PMID 32737313]; MRPS27 (IntAct) [PMID 32737313]; MRPS28 (IntAct) [PMID 32737313]; MRPS30 (IntAct/BioGRID) [PMID 28892042, 32737313, 33961781]; MRPS31 (IntAct) [PMID 32737313]; MRPS33 (IntAct) [PMID 32737313]; MRPS34 (IntAct) [PMID 32737313]; MRPS35 (IntAct) [PMID 32737313]; MRPS5 (IntAct) [PMID 32737313]; MRPS6 (IntAct) [PMID 32737313]; MRPS7 (IntAct/BioGRID) [PMID 22939629, 32737313]; MRPS9 (IntAct) [PMID 32737313]; MRRF (BioGRID) [PMID 32877691]; MTG1 (BioGRID) [PMID 32877691]; MTG2 (BioGRID) [PMID 32877691].
MRPL54 interacts with MTRF1L (BioGRID) [PMID 32877691]; MYC (BioGRID) [PMID 35013218]; MYCN (BioGRID) [PMID 35013218]; NDUFAB1 (IntAct) [PMID 28892042]; NDUFAF8 (BioGRID) [PMID 27499296]; NEIL1 (BioGRID) [PMID 33961781]; NPM1 (BioGRID) [PMID 23402259]; OGDH (BioGRID) [PMID 35831314]; PHB1 (BioGRID) [PMID 27025967]; POLR3A (BioGRID) [PMID 26344197]; PPME1 (BioGRID) [PMID 35831314]; PRKCZ (BioGRID) [PMID 29491746]; PTCD3 (IntAct) [PMID 32737313]; RARA (BioGRID) [PMID 23402259]; RC3H1 (BioGRID) [PMID 30209976]; RIOK1 (BioGRID) [PMID 21081503]; SNRNP70 (BioGRID) [PMID 29802200]; SOX2 (BioGRID) [PMID 34732716]; SUGCT (BioGRID) [PMID 27499296]; VPS16 (IntAct/BioGRID) [PMID 26496610]; ZRANB1 (BioGRID) [PMID 35944360].
MRPL54 is in a complex with DAP3 (CORUM) [PMID 14681386]; GADD45GIP1 (IntAct) [PMID 14681455, 25838379, 26789594, 27023846]; KGD4 (CORUM) [PMID 14681386]; LACTB (CORUM) [PMID 14681386]; MRPL1 (IntAct/CORUM) [PMID 14681386, 14681455, 25838379, 26789594, 27023846]; MRPL10 (IntAct/CORUM) [PMID 14681386, 14681455, 25838379, 26789594, 27023846]; MRPL11 (IntAct/CORUM) [PMID 14681386, 14681455, 25838379, 26789594, 27023846]; MRPL12 (IntAct/CORUM) [PMID 14681386, 14681455, 25838379, 26789594, 27023846]; MRPL13 (IntAct/CORUM) [PMID 14681386, 14681455, 25838379, 26789594, 27023846]; MRPL14 (IntAct/CORUM) [PMID 14681386, 14681455, 25838379, 26789594, 27023846]; MRPL15 (IntAct/CORUM) [PMID 14681386, 14681455, 25838379, 26789594, 27023846]; MRPL16 (IntAct/CORUM) [PMID 14681386, 14681455, 25838379, 26789594, 27023846]; MRPL17 (IntAct/CORUM) [PMID 14681386, 14681455, 25838379, 26789594, 27023846]; MRPL18 (IntAct/CORUM) [PMID 14681386, 14681455, 25838379, 26789594, 27023846]; MRPL19 (IntAct/CORUM) [PMID 14681386, 14681455, 25838379, 26789594, 27023846]; MRPL2 (IntAct/CORUM) [PMID 14681386, 14681455, 25838379, 26789594, 27023846]; MRPL20 (IntAct/CORUM) [PMID 14681386, 14681455, 25838379, 26789594, 27023846]; MRPL21 (IntAct/CORUM) [PMID 14681386, 14681455, 25838379, 26789594, 27023846]; MRPL22 (IntAct/CORUM) [PMID 14681386, 14681455, 25838379, 26789594, 27023846]; MRPL23 (IntAct/CORUM) [PMID 14681386, 14681455, 25838379, 26789594, 27023846]; MRPL24 (IntAct/CORUM) [PMID 14681386, 14681455, 25838379, 26789594, 27023846]; MRPL27 (IntAct/CORUM) [PMID 14681386, 14681455, 25838379, 26789594, 27023846]; MRPL28 (IntAct/CORUM) [PMID 14681386, 14681455, 25838379, 26789594, 27023846]; MRPL3 (IntAct/CORUM) [PMID 14681386, 14681455, 25838379, 26789594, 27023846]; MRPL30 (IntAct/CORUM) [PMID 14681386, 14681455, 25838379, 26789594, 27023846].
MRPL54 is in a complex with MRPL32 (IntAct/CORUM) [PMID 14681386, 14681455, 25838379, 26789594, 27023846]; MRPL33 (IntAct/CORUM) [PMID 14681386, 14681455, 25838379, 26789594, 27023846]; MRPL34 (IntAct/CORUM) [PMID 14681386, 14681455, 25838379, 26789594, 27023846]; MRPL35 (IntAct/CORUM) [PMID 14681386, 14681455, 25838379, 26789594, 27023846]; MRPL36 (IntAct/CORUM) [PMID 14681386, 14681455, 25838379, 26789594, 27023846]; MRPL37 (IntAct/CORUM) [PMID 14681386, 14681455, 25838379, 26789594, 27023846]; MRPL38 (IntAct/CORUM) [PMID 14681386, 14681455, 25838379, 26789594, 27023846]; MRPL39 (IntAct/CORUM) [PMID 14681386, 14681455, 25838379, 26789594, 27023846]; MRPL4 (IntAct/CORUM) [PMID 14681386, 14681455, 25838379, 26789594, 27023846]; MRPL40 (IntAct/CORUM) [PMID 14681386, 14681455, 25838379, 26789594, 27023846]; MRPL41 (IntAct/CORUM) [PMID 14681386, 14681455, 25838379, 26789594, 27023846]; MRPL42 (IntAct/CORUM) [PMID 14681386, 14681455, 25838379, 26789594, 27023846]; MRPL43 (IntAct/CORUM) [PMID 14681386, 14681455, 25838379, 26789594, 27023846]; MRPL44 (IntAct/CORUM) [PMID 14681386, 14681455, 25838379, 26789594, 27023846]; MRPL45 (IntAct/CORUM) [PMID 14681386, 14681455, 25838379, 26789594, 27023846]; MRPL46 (IntAct/CORUM) [PMID 14681386, 14681455, 25838379, 26789594, 27023846]; MRPL47 (IntAct/CORUM) [PMID 14681386, 14681455, 25838379, 26789594, 27023846]; MRPL48 (IntAct/CORUM) [PMID 14681386, 14681455, 25838379, 26789594, 27023846]; MRPL49 (IntAct/CORUM) [PMID 14681386, 14681455, 25838379, 26789594, 27023846]; MRPL50 (IntAct/CORUM) [PMID 14681386, 14681455, 25838379, 26789594, 27023846]; MRPL51 (IntAct/CORUM) [PMID 14681386, 14681455, 25838379, 26789594, 27023846]; MRPL52 (IntAct/CORUM) [PMID 14681386, 14681455, 25838379, 26789594, 27023846]; MRPL53 (IntAct/CORUM) [PMID 14681386, 14681455, 25838379, 26789594, 27023846]; MRPL55 (IntAct/CORUM) [PMID 14681386, 14681455, 25838379, 26789594, 27023846]; MRPL57 (IntAct) [PMID 14681455, 25838379, 26789594, 27023846].
MRPL54 is in a complex with MRPL58 (IntAct) [PMID 14681455, 25838379, 26789594, 27023846]; MRPL9 (IntAct/CORUM) [PMID 14681386, 14681455, 25838379, 26789594, 27023846]; MRPS10 (CORUM) [PMID 14681386]; MRPS11 (CORUM) [PMID 14681386]; MRPS12 (CORUM) [PMID 14681386]; MRPS14 (CORUM) [PMID 14681386]; MRPS15 (CORUM) [PMID 14681386]; MRPS16 (CORUM) [PMID 14681386]; MRPS17 (CORUM) [PMID 14681386]; MRPS18A (IntAct/CORUM) [PMID 14681386, 14681455, 25838379, 26789594, 27023846]; MRPS18B (CORUM) [PMID 14681386]; MRPS18C (CORUM) [PMID 14681386]; MRPS2 (CORUM) [PMID 14681386]; MRPS21 (CORUM) [PMID 14681386]; MRPS22 (CORUM) [PMID 14681386]; MRPS23 (CORUM) [PMID 14681386]; MRPS24 (CORUM) [PMID 14681386]; MRPS25 (CORUM) [PMID 14681386]; MRPS26 (CORUM) [PMID 14681386]; MRPS27 (CORUM) [PMID 14681386]; MRPS28 (CORUM) [PMID 14681386]; MRPS30 (IntAct/CORUM) [PMID 14681386, 14681455, 25838379, 26789594, 27023846]; MRPS31 (CORUM) [PMID 14681386]; MRPS33 (CORUM) [PMID 14681386]; MRPS34 (CORUM) [PMID 14681386].
MRPL54 is in a complex with MRPS35 (CORUM) [PMID 14681386]; MRPS5 (CORUM) [PMID 14681386]; MRPS6 (CORUM) [PMID 14681386]; MRPS7 (CORUM) [PMID 14681386]; MRPS9 (CORUM) [PMID 14681386].